# PMC3323898 F5

Organism: Homo sapiens
Source: Enrichr library PFOCR Pathways 2023
Set type: genes read from a pathway figure of a published paper
Resource: https://pfocr.wikipathways.org/

Genes (17):
MMP14, FHIT, SGK1, HRAS, HEY2, LEF1, AXIN2, MMP7, APC, MDM2, MYC, NUMB, PPARA, NRARP, NKD2, NEDD4, NOTCH1

Study: PMC3323898
